Gene list: positive regulation of stress-activated mapk cascade
Species: Homo sapiens
Database: Harmonizome dataset GO Biological Process Annotations 2015
Description: Any process that activates or increases the frequency, rate or extent of signal transduction mediated by the stress-activated MAPK cascade. (Gene Ontology, GO_0032874)
Link: http://amigo.geneontology.org/amigo/term/GO:0032874
Set type: biological process

Genes (121):
- ANKRD6 (ankyrin repeat domain 6)
- ARL6IP5 (ARF like GTPase 6 interacting protein 5)
- AXIN1 (axin 1)
- BIRC7 (baculoviral IAP repeat containing 7)
- BMP2 (bone morphogenetic protein 2)
- CARD9 (caspase recruitment domain family member 9)
- CCL19 (C-C motif chemokine ligand 19)
- CCL21 (C-C motif chemokine ligand 21)
- CCN2 (cellular communication network factor 2)
- CCR7 (C-C motif chemokine receptor 7)
- CD27 (CD27 molecule)
- CDC42 (cell division cycle 42)
- DAB2 (DAB adaptor protein 2)
- DAB2IP (DAB2 interacting protein)
- DAXX (death domain associated protein)
- DBNL (drebrin like)
- DIXDC1 (DIX domain containing 1)
- DUSP15 (dual specificity phosphatase 15)
- DUSP19 (dual specificity phosphatase 19)
- DUSP22 (dual specificity phosphatase 22)
- DVL2 (dishevelled segment polarity protein 2)
- DVL3 (dishevelled segment polarity protein 3)
- EDA2R (ectodysplasin A2 receptor)
- EDN1 (endothelin 1)
- EIF2AK2 (eukaryotic translation initiation factor 2 alpha kinase 2)
- EPHA4 (EPH receptor A4)
- ERCC6 (ERCC excision repair 6, chromatin remodeling factor)
- F2RL1 (F2R like trypsin receptor 1)
- FCER1A (Fc epsilon receptor Ia)
- FGF19 (fibroblast growth factor 19)
- FLT4 (fms related receptor tyrosine kinase 4)
- FZD10 (frizzled class receptor 10)
- FZD4 (frizzled class receptor 4)
- FZD5 (frizzled class receptor 5)
- FZD7 (frizzled class receptor 7)
- FZD8 (frizzled class receptor 8)
- GAB1 (GRB2 associated binding protein 1)
- GADD45A (growth arrest and DNA damage inducible alpha)
- GADD45B (growth arrest and DNA damage inducible beta)
- GADD45G (growth arrest and DNA damage inducible gamma)
- HACD3 (3-hydroxyacyl-CoA dehydratase 3)
- HIPK2 (homeodomain interacting protein kinase 2)
- HMGCR (3-hydroxy-3-methylglutaryl-CoA reductase)
- HRAS (HRas proto-oncogene, GTPase)
- IL1A (interleukin 1 alpha)
- IL1B (interleukin 1 beta)
- IL1RN (interleukin 1 receptor antagonist)
- IL26 (interleukin 26)
- LTBR (lymphotoxin beta receptor)
- MAGI3 (membrane associated guanylate kinase, WW and PDZ domain containing 3)
- MAP2K4 (mitogen-activated protein kinase kinase 4)
- MAP2K7 (mitogen-activated protein kinase kinase 7)
- MAP3K1 (mitogen-activated protein kinase kinase kinase 1)
- MAP3K10 (mitogen-activated protein kinase kinase kinase 10)
- MAP3K11 (mitogen-activated protein kinase kinase kinase 11)
- MAP3K2 (mitogen-activated protein kinase kinase kinase 2)
- MAP3K20 (mitogen-activated protein kinase kinase kinase 20)
- MAP3K21 (mitogen-activated protein kinase kinase kinase 21)
- MAP3K3 (mitogen-activated protein kinase kinase kinase 3)
- MAP3K4 (mitogen-activated protein kinase kinase kinase 4)
- MAP3K5 (mitogen-activated protein kinase kinase kinase 5)
- MAP3K6 (mitogen-activated protein kinase kinase kinase 6)
- MAP3K7 (mitogen-activated protein kinase kinase kinase 7)
- MAP3K9 (mitogen-activated protein kinase kinase kinase 9)
- MAP4K1 (mitogen-activated protein kinase kinase kinase kinase 1)
- MAP4K2 (mitogen-activated protein kinase kinase kinase kinase 2)
- MAP4K5 (mitogen-activated protein kinase kinase kinase kinase 5)
- MAPK8IP2 (mitogen-activated protein kinase 8 interacting protein 2)
- MAPK8IP3 (mitogen-activated protein kinase 8 interacting protein 3)
- MDFI (MyoD family inhibitor)
- MDFIC (MyoD family inhibitor domain containing)
- MID1 (midline 1)
- MINK1 (misshapen like kinase 1)
- MUL1 (mitochondrial E3 ubiquitin protein ligase 1)
- NOD1 (nucleotide binding oligomerization domain containing 1)
- NOD2 (nucleotide binding oligomerization domain containing 2)
- NOX1 (NADPH oxidase 1)
- NRK (Nik related kinase)
- PAK1 (p21 (RAC1) activated kinase 1)
- PDCD10 (programmed cell death 10)
- PKN1 (protein kinase N1)
- PLCB1 (phospholipase C beta 1)
- PTK2B (protein tyrosine kinase 2 beta)
- PYCARD (PYD and CARD domain containing)
- RIPK1 (receptor interacting serine/threonine kinase 1)
- RIPK2 (receptor interacting serine/threonine kinase 2)
- SASH1 (SAM and SH3 domain containing 1)
- SDCBP (syndecan binding protein)
- SEMA4C (semaphorin 4C)
- SERPINF2 (serpin family F member 2)
- SPAG9 (sperm associated antigen 9)
- STK25 (serine/threonine kinase 25)
- STK3 (serine/threonine kinase 3)
- SYK (spleen associated tyrosine kinase)
- TAOK1 (TAO kinase 1)
- TAOK2 (TAO kinase 2)
- TAOK3 (TAO kinase 3)
- TGFB2 (transforming growth factor beta 2)
- TIRAP (TIR domain containing adaptor protein)
- TLR3 (toll like receptor 3)
- TLR4 (toll like receptor 4)
- TLR6 (toll like receptor 6)
- TLR9 (toll like receptor 9)
- TNF (tumor necrosis factor)
- TNFRSF11A (TNF receptor superfamily member 11a)
- TNFSF11 (TNF superfamily member 11)
- TNIK (TRAF2 and NCK interacting kinase)
- TPD52L1 (TPD52 like 1)
- TRAF2 (TNF receptor associated factor 2)
- TRAF4 (TNF receptor associated factor 4)
- TRAF6 (TNF receptor associated factor 6)
- UNC5CL (unc-5 family C-terminal like)
- VANGL2 (VANGL planar cell polarity protein 2)
- VEGFA (vascular endothelial growth factor A)
- WNT16 (Wnt family member 16)
- WNT5A (Wnt family member 5A)
- WNT7A (Wnt family member 7A)
- WNT7B (Wnt family member 7B)
- XDH (xanthine dehydrogenase)
- ZEB2 (zinc finger E-box binding homeobox 2)
- ZNF622 (zinc finger protein 622)
